# enzyme-substrate adaptor activity

Organism: Xenopus laevis
Source: Gene Ontology annotations
Aspect: molecular function
Evidence codes: IEA electronic annotation; ISS sequence or structural similarity

An adaptor that brings together an enzyme and its substrate. Adaptors recruit the substrate to its enzyme, thus contributing to substrate selection and specificity.

Genes annotated directly (1):
- skp2.L (S-phase kinase-associated protein 2, E3 ubiquitin protein ligase L homeolog): enables, IEA

Genes annotated directly: enables, ISS (4):
qtrt2.L mapkap1.L ppp2r2d.S ppp1r10.S

Further genes annotated to more specific terms (22):
- spsb4.L (splA/ryanodine receptor domain and SOCS box containing 4 L homeolog)
- dcaf13.L (DDB1 and CUL4 associated factor 13 L homeolog)
- fbxl20.L (F-box and leucine-rich repeat protein 20 L homeolog)
- lrrc58.S (leucine rich repeat containing 58 S homeolog)
- fbxl20.S (F-box and leucine-rich repeat protein 20 S homeolog)
- dcaf12.S (DDB1 and CUL4 associated factor 12 S homeolog)
- appbp2.S (amyloid beta precursor protein (cytoplasmic tail) binding protein 2 S homeolog)
- dcaf13.S (DDB1 and CUL4 associated factor 13 S homeolog)
- spsb4.S (splA/ryanodine receptor domain and SOCS box containing 4 S homeolog)
- fem1b.L (fem-1 homolog B L homeolog)
- fem1b.S (fem-1 homolog B S homeolog)
- pef1.L (penta-EF-hand domain containing 1 L homeolog)
- klhdc2.L (kelch domain containing 2 L homeolog)
- spsb3.L (splA/ryanodine receptor domain and SOCS box containing 3 L homeolog)
- fbxo31.L (F-box protein 31 L homeolog)
- spsb1.L (splA/ryanodine receptor domain and SOCS box containing 1 L homeolog)
- spsb1.S (splA/ryanodine receptor domain and SOCS box containing 1 S homeolog)
- fem1c.L (fem-1 homolog c L homeolog)
- fbxo31.S (F-box protein 31 S homeolog)
- klhl25.L (kelch like family member 25 L homeolog)
- dcaf12.L (DDB1 and CUL4 associated factor 12 L homeolog)
- appbp2.L (amyloid beta precursor protein (cytoplasmic tail) binding protein 2 L homeolog)

Identifier: GO:0140767
Parent terms: is a protein-macromolecule adaptor activity
Child terms with annotated genes: ubiquitin-like ligase-substrate adaptor activity (22)
